Organism: Homo sapiens
Source: Gene Ontology annotations
Aspect: molecular function
Further genes annotated only to more specific terms: 301
Evidence codes: EXP inferred from experiment; IBA biological aspect of ancestor; IDA direct assay; IEA electronic annotation; ISS sequence or structural similarity; TAS traceable author statement

Genes annotated directly (18):
- ALB (albumin): enables, EXP PMID:11397817; EXP PMID:1157293; IEA
- CD14 (CD14 molecule): enables, IDA PMID:15294986; IDA (has input lipopolysaccharide) PMID:1698311
- FABP1 (fatty acid binding protein 1): enables, EXP PMID:4980931; EXP PMID:7372607
- GOLGA1 (golgin A1): enables, IDA (part of transepithelial transport; has input CDH1; directly positively regulates cell adhesion mediator activity) PMID:34969853
- GSTA1 (glutathione S-transferase alpha 1): enables, EXP PMID:4980931; EXP PMID:7372607
- LBP (lipopolysaccharide binding protein): enables, IDA (occurs in extracellular region; positively regulates Toll-like receptor 1-Toll-like receptor 2 protein complex) PMID:23430250
- MMAA (metabolism of cobalamin associated A): enables, IDA (has input cobamamide) PMID:31056463; TAS
- MMADHC (metabolism of cobalamin associated D): enables, EXP PMID:21071249; IDA PMID:22156578; IDA PMID:32871076; TAS; 1 more
- MTRR (5-methyltetrahydrofolate-homocysteine methyltransferase reductase): enables, EXP PMID:21071249
- ORM1 (orosomucoid 1): enables, IBA
- ORM2 (orosomucoid 2): enables, IBA
- PDE6D (phosphodiesterase 6D): enables, ISS; IEA
- PLEKHA3 (pleckstrin homology domain containing A3): enables, EXP PMID:10559940; IEA
- PLEKHA8 (pleckstrin homology domain containing A8): enables, EXP PMID:10559940
- RBP2 (retinol binding protein 2): enables, TAS; IEA
- SERINC3 (serine incorporator 3): enables, EXP PMID:16120614
- SERINC5 (serine incorporator 5): enables, EXP PMID:16120614
- SERPINA6 (serpin family A member 6): enables, EXP PMID:7195404; IEA

Genes annotated directly: enables, TAS (4):
APOM, GC, RBP1, STAR

Genes annotated directly: enables, IEA (5):
- DISP1 (dispatched RND transporter family member 1)
- CBLIF (cobalamin binding intrinsic factor)
- RBP4 (retinol binding protein 4)
- TCN2 (transcobalamin 2)
- STARD7 (StAR related lipid transfer domain containing 7)

GO term: molecular carrier activity
Directly binding to a specific ion or molecule and delivering it either to an acceptor molecule or to a specific location.
Identifier: GO:0140104
Parent terms: is a molecular_function
Child terms with annotated genes: lipid carrier activity (158); oxygen carrier activity (13); metallochaperone activity (22); sulfur carrier activity (2); nucleocytoplasmic carrier activity (35); phosphopantetheine-dependent carrier activity (1); protein carrier activity (80)
